Organism: Homo sapiens
Source: miEAA, miRPathDB GO Biological process mature

microRNAs (10):
hsa-miR-1-3p, hsa-miR-130a-3p, hsa-miR-130b-3p, hsa-miR-135a-5p, hsa-miR-138-5p, hsa-miR-142-3p, hsa-miR-144-5p, hsa-miR-199a-3p, hsa-miR-199a-5p, hsa-miR-223-3p

microRNA set: positive regulation of cardiac muscle hypertrophy
